Organism: Gallus gallus
Source: Gene Ontology annotations
Aspect: cellular component
Evidence codes: IBA biological aspect of ancestor; IEA electronic annotation; ISS sequence or structural similarity

Genes annotated directly (5):
- CDIP1 (cell death-inducing p53 target 1): is active in, IBA
- LITAF (lipopolysaccharide induced TNF factor): is active in, IBA | located in, ISS
- BORCS5 (BLOC-1 related complex subunit 5): is active in, IBA | located in, ISS
- NPC1 (NPC intracellular cholesterol transporter 1): is active in, IEA
- LOC107054634 (lipopolysaccharide-induced tumor necrosis factor-alpha factor homolog): is active in, IBA

GO term: cytoplasmic side of lysosomal membrane
The leaflet of the lysosomal membrane that faces the cytoplasm, including any protein embedded in, attached to, or peripherally associated with it.
Identifier: GO:0098574
Synonyms: external leaflet of lysosomal membrane; external side of lysosomal membrane
Parent terms: is a cytoplasmic side of membrane; part of lysosomal membrane
